GO term: male courtship behavior, veined wing generated song production
Species: Drosophila melanogaster
Database: Gene Ontology annotations
Description: The process during wing vibration where the male insect produces a species-specific acoustic signal called a love song.
Identifier: GO:0045433
Synonyms: male courtship behaviour, veined wing generated song production
Parent terms: is a male courtship behavior; part of male courtship behavior, veined wing vibration
Aspect: biological process
Evidence codes: IGI genetic interaction; IMP mutant phenotype; NAS non-traceable author statement; TAS traceable author statement

Genes annotated directly (15):
- ato (atonal): involved in, IMP PMID:11529478
- btv (beethoven): involved in, IMP PMID:11529478
- cac (cacophony): involved in, TAS PMID:11092827; NAS PMID:11715043; IMP PMID:9504928; IMP PMID:9649530
- dsx (doublesex): involved in, TAS PMID:11300999; TAS PMID:12000098
- fipi (factor of interpulse interval): involved in, IMP PMID:29191114
- FoxP (Forkhead box P): involved in, IMP PMID:24747661
- fru (fruitless): involved in, TAS PMID:12000098; IMP PMID:24440391; IMP PMID:8978612
- mle (maleless): involved in, IGI with cac PMID:9504928
- Nlg2 (Neuroligin 2): involved in, IMP PMID:23792025
- nonA (no on or off transient A): involved in, TAS PMID:11092827; NAS PMID:11715043; IMP PMID:1740687
- para (paralytic): involved in, IMP PMID:9504928
- per (period): involved in, NAS PMID:11092827; TAS PMID:12486700
- slo (slowpoke): involved in, NAS PMID:11092827; NAS PMID:11715043; IMP PMID:9504928
- tilB (touch insensitive larva B): involved in, IMP PMID:11529478
- tipE (temperature-induced paralytic E): involved in, IMP PMID:9504928
